Organism: Homo sapiens
Source: miEAA, HMDD precursor

microRNAs (14):
hsa-mir-203a, hsa-mir-142, hsa-mir-130a, hsa-mir-195, hsa-mir-99a, hsa-mir-503, hsa-mir-100, hsa-mir-200b, hsa-mir-214, hsa-mir-484, hsa-mir-483, hsa-mir-210, hsa-mir-382, hsa-mir-335

microRNA set: Adrenal Cortex Neoplasms
